# negative regulation of transcription elongation by RNA polymerase II

Organism: Homo sapiens
Source: Gene Ontology annotations
Aspect: biological process
Evidence codes: IBA biological aspect of ancestor; IC inferred by curator; IDA direct assay; IEA electronic annotation; IMP mutant phenotype; ISS sequence or structural similarity; TAS traceable author statement

Any process that stops, prevents, or reduces the frequency, rate or extent of transcription elongation, the extension of an RNA molecule after transcription initiation and promoter clearance by the addition of ribonucleotides, catalyzed by RNA polymerase II.

Genes annotated directly (19):
- SIRT6 (sirtuin 6): involved in, ISS; IEA
- LARP7 (La ribonucleoprotein 7, transcriptional regulator): involved in, IC PMID:18483487
- PPP1R10 (protein phosphatase 1 regulatory subunit 10): involved in, IDA PMID:31677974
- EAPP (E2F associated phosphoprotein): acts upstream of or within, IDA PMID:15716352
- NELFCD (negative elongation factor complex member C/D): involved in, IDA PMID:12612062; IBA
- HEXIM1 (HEXIM P-TEFb complex subunit 1): involved in, IDA PMID:14580347; IC PMID:18483487
- CDKL5 (cyclin dependent kinase like 5): involved in, IDA PMID:34605059
- RN7SK (RNA component of 7SK nuclear ribonucleoprotein): involved in, IC PMID:18483487
- NELFE (negative elongation factor complex member E): involved in, IDA PMID:12612062; IDA PMID:27256882; IBA; IEA
- HNRNPU (heterogeneous nuclear ribonucleoprotein U): involved in, IMP PMID:10490622
- RECQL5 (RecQ like helicase 5): involved in, IDA PMID:23748380
- PARP1 (poly(ADP-ribose) polymerase 1): involved in, IDA PMID:35393539
- NELFA (negative elongation factor complex member A): involved in, IDA PMID:12612062; IBA
- VHL (von Hippel-Lindau tumor suppressor): involved in, IDA PMID:7660122
- RNF168 (ring finger protein 168): involved in, IMP PMID:20550933
- RNF8 (ring finger protein 8): involved in, IMP PMID:20550933
- PPP1CA (protein phosphatase 1 catalytic subunit alpha): involved in, IDA PMID:31677974
- NELFB (negative elongation factor complex member B): involved in, IDA PMID:12612062; ISS; IBA; IEA
- TCERG1 (transcription elongation regulator 1): involved in, TAS PMID:20215116

Complexes and other annotated entities (1):
- NELF negative elongation factor complex: involved in, IDA PMID:12612062

Identifier: GO:0034244
Synonyms: negative regulation of RNA elongation from RNA polymerase II promoter; negative regulation of transcription elongation from RNA polymerase II promoter
Parent terms: is a negative regulation of DNA-templated transcription, elongation; is a regulation of transcription elongation by RNA polymerase II
Regulates: negatively regulates transcription elongation by RNA polymerase II
